Cell type: Glial cell, Skeletal muscle
Species: Homo sapiens
Database: CellMarker 2.0
Cell Ontology: CL:0000125
Papers: High-Dimensional Single-Cell Cartography Reveals Novel Skeletal Muscle-Resident Cell Populations. Molecular cell 2019 (PMID 30922843)
Tissue: Skeletal muscle
Condition: normal

Marker genes (4):
- MBP (myelin basic protein): experiment (PMID 30922843)
- S100B (S100 calcium binding protein B): experiment (PMID 30922843)
- PLP1 (proteolipid protein 1): experiment (PMID 30922843)
- KCNA1 (potassium voltage-gated channel subfamily A member 1): experiment (PMID 30922843)
